Organism: Homo sapiens
Source: MSigDB 2026.2.Hs, Human Phenotype Ontology

Members (97):
SYT2 LMX1B SYNE2 GNB2 FLNA ITGA7 PIGY MAP3K20 TMEM222 CRLF1 MYH3 PIK3C2A FBN2 PTDSS1 TOR1A KLC4 PLOD1 COL6A2 SLC25A46 ANO5 ERCC6 CHST3 PLOD2 TPM3 ECEL1
PSMB8 SVIL CAPN3 HACD1 SLC6A9 SYNE1 ALDH18A1 SPRTN ERGIC1 SLC29A3 GLDN SCYL2 RMRP MYL11 PYCR1 MAP3K7 TMEM43 DMD UBA1 LIFR RSPO2 COL6A3 PSTPIP1 PIGA ERCC1
SLC39A8 ATR FDFT1 CPT2 KIF22 NALCN EMD KY ERLIN2 DDR2 COL25A1 MYL2 POR LARGE1 LGI4 WNT7A FKBP10 FHL1 MYL1 TBX15 COL12A1 GJB2 EXTL3 COL6A1 DST
FBXO28 FBN1 NIPBL JAG2 TBX3 SELENON HS2ST1 LAMA2 SCARF2 RNU4ATAC SCN4A SLC26A2 TRPV4 ACTA1 TPM2 SNRPB B3GAT3 LMNA TFAP2A GNS ESCO2 PLOD3

Gene list: HP_ELBOW_FLEXION_CONTRACTURE
Elbow flexion contracture. An elbow contracture that limits the ability of the elbow joint to be extended (straightened), meaning that the elbow is fixed in an flexed (bent) position. [https://orcid.org/0000-0002-0736-9199]
Exact source: HP:0002987
